Disease: Perinatal lethal hypophosphatasia
Species: Homo sapiens
Database: Orphanet rare diseases and associated genes
Description: A rare, genetic form of hypophosphatasia (HPP) characterized by markedly impaired bone mineralization in utero due to reduced activity of serum alkaline phosphatase (ALP) and causing stillbirth or respiratory failure within days of birth.
Identifier: ORPHA:247623
Parent terms: is a Hypophosphatasia

Associated genes (1):
- ALPL (alkaline phosphatase, biomineralization associated): disease-causing germline mutation(s) (loss of function), PMID:10737975 PMID:17916236 PMID:20301329
